# PMC7891934-elife-62273-supp7.xlsx-SpC 9Dpi-19 Common Elements In SpC 179-Immune-Neural-Pleiotropic-genes And SpC-9 Synaptic-UP

Organism: Homo sapiens
Source: Enrichr library Rummagene signatures
Set type: gene sets mined from supplementary tables of open-access papers
Resource: https://rummagene.com/

Labelled up (21):
- C1QA (complement C1q A chain)
- MAPK1 (mitogen-activated protein kinase 1)
- EFNB1 (ephrin B1)
- FLNA (filamin A)
- FCGR2C (Fc gamma receptor IIc (gene/pseudogene))
- FCGR2B (Fc gamma receptor IIb)
- LYN (LYN proto-oncogene, Src family tyrosine kinase)
- ANXA1 (annexin A1)
- ARF1 (ARF GTPase 1)
- DNM2 (dynamin 2)
- NCSTN (nicastrin)
- PAFAH1B1 (platelet activating factor acetylhydrolase 1b regulatory subunit 1)
- ZBP1 (Z-DNA binding protein 1)
- FCGR2A (Fc gamma receptor IIa)
- PTK2B (protein tyrosine kinase 2 beta)
- STAT3 (signal transducer and activator of transcription 3)
- P2RX4 (purinergic receptor P2X 4)
- ITGA3 (integrin subunit alpha 3)
- RELA (RELA proto-oncogene, NF-kB subunit)
- PAK2 (p21 (RAC1) activated kinase 2)
- RAB35 (RAB35, member RAS oncogene family)

Study: PMC7891934
